GO term: smooth endoplasmic reticulum calcium ion homeostasis
Species: Rattus norvegicus
Database: Gene Ontology annotations
Description: Any process involved in the maintenance of an internal steady state of calcium ions within the smooth endoplasmic reticulum of a cell or between the smooth endoplasmic reticulum and its surroundings.
Identifier: GO:0051563
Synonyms: calcium ion homeostasis in smooth endoplasmic reticulum; calcium ion homeostasis in smooth ER; regulation of calcium ion concentration in smooth endoplasmic reticulum; regulation of calcium ion concentration in smooth ER; regulation of smooth endoplasmic reticulum calcium ion concentration; regulation of smooth ER calcium ion concentration
Parent terms: is a endoplasmic reticulum calcium ion homeostasis
Aspect: biological process
Evidence codes: IEA electronic annotation; ISO sequence orthology

Genes annotated directly (3):
- App (amyloid beta precursor protein): acts upstream of or within, ISO
- Dmtn (dematin actin binding protein): involved in, IEA; ISO
- Psen1 (presenilin 1): acts upstream of or within, ISO
